Set: NCI-H2342
Species: Homo sapiens
Database: Harmonizome dataset GDSC Cell Line Gene Expression Profiles
Description: disease: adenocarcinoma; non-small cell lung cancer (Cell Line Ontology, CLO_0008073)
Set type: cell line
Association: gene-cell line associations by differential expression of gene across cell lines
Measurement: gene expression by microarray

High expression (146):
UBE2D1, HMGB3P1, ATF1, ATG5, AHCTF1, MAP3K8, PSMD11, LSM8, FOLR1, MPHOSPH10, PLAAT2, UFD1, ZFP36, ERCC8, TDRD1, PEX13, CHIA, CEP43, CYP1A2, ZNF180, SGPP1, ZNF223, ZNF331, CFAP70, RIT1,
ECT2, ALAD, GSTP1, MTMR2, RAB15, TMEM135, ARRB1, IL12A, DNAAF11, CLIC3, HPSE, ICAM4, GDPD3, TMBIM6, ITPKC, PIP4K2C, ZNF230, NFKBIA, HSPA14, HMGB3, DDX23, CREB3L2, ACADL, HAT1, KLF8,
RBMS2, ARHGEF26, PSMB3, ZG16, MOB4, METTL1, PPT1, ECHDC1, P2RY6, CSF2RA, OPN3, EFNA1, TSFM, MPC1, GCLC, PLAAT3, FOXE1, PKD2, MSMB, NLRP2, EFHD1, CNIH4, CD2AP, RAB9A, UBA5,
SPC25, PEX1, HFE, CEP63, PSMD14, TRIP4, TRPC6, GPATCH2, FBXW10B, TUFT1, ALPP, STEAP4, SLC11A2, NR2F2, STK17B, NAGK, TMEM185B, SC5D, TBCE, MRPL3, PXMP4, LGALS8, DNAJB4, KPNA4, C1D,
XBP1, KRIT1, EXO1, KL, ADGRF5, BRCC3, ERCC6, PDE1A, CAMK2G, CAPN5, NABP1, SNUPN, AMD1, TMEM165, CWC25, PHACTR2, BAAT, IER5, NVL, CENPN, FLRT3, VRK2, WDR26, DNAJC15, EXOSC7,
BPNT1, CLN3, NR4A1, TFB2M, APOB, ZNF557, NDC1, GSR, ME1, SLC35A3, CDC45, INHBB, NUP54, GAN, PPCDC, ZNF207, GPX2, ABCG2, BPGM, SMUG1, ORMDL2

Low expression (165):
DNASE1L1 ZFC3H1 EEF2 ARHGEF9 FAT2 SHQ1 RYBP RUFY1 DNAJB5 HSPB8 OPA1 RPL10L LRFN4 GNAI2 FCAR FBXW11 CBR4 AGPAT5 NAA80 B2M PEX5 ATP1A2 APOBEC2 LARS1 WDR48
CANX CLCN3 MCPH1 PHB2 MTMR4 NEK1 ANGEL2 FKBP4 ELAVL2 SENP5 RFX1 HSPA13 XYLT2 SLC24A1 CACNA1C HSPA1L NARF BLTP1 LGALS13 MC2R EMP3 ING3 ZNF175 PLCL2 POLM
CTRL KIF5A UCN UBE2B ABHD10 SLC4A7 MGRN1 NHEJ1 SMARCA5 CAMLG RPS6 GPR176 RASA1 ZNF174 PPOX IL36A ZDHHC4 CA5A ATG13 ACOX2 TBCD LTA4H DSE SSH1 ANKZF1
LGTN GCGR ADAM28 ZNF157 PGRMC2 UIMC1 CDK5R1 WNK1 UBA3 MAP2K2 RTF1 SMAD5 EPS8L3 RPL10 PSD DUSP7 JUND ARL6IP4 RAD17 PWP1 ACRV1 PMP22 SNAPC2 IP6K2 CRY2
FXR1 KRT3 TRAP1 SERPINA1 TNKS EIF3G MAP4 POP1 CIRBP CSTF2T FDFT1 ANKRD28 CDH20 NIT1 BTBD2 UBN1 SND1 RABGEF1 GPR135 FRMPD1 BTBD1 DDHD2 MICAL3 CCDC57 FBXO31
ITPR1 VPS39 CLDN11 LTB4R2 RNF126 CAMSAP1 IMPDH2 ATP6V1A OXSM IGF2-AS IFNA4 RACK1 PRPF40A GPR19 UBE4B NPM1 CLEC5A MYOM2 CYP27A1 UBE2Z MADD KRAS ZNF516 NSD1 TPR
SEC31B CBFB CECR7 SLC6A3 AVP POT1 TNPO2 LHX1 RPL29 ARHGAP22 CHRNA10 OGT ESRRB ZNF395 TBC1D22A
